Gene set: APILIMOD-UP SARS-COV-2-S3-6
Species: Homo sapiens
Database: Enrichr library Enrichr Users Contributed Lists 2020
Set type: gene lists contributed by users
Resource: https://maayanlab.cloud/Enrichr

Up-regulated or higher (46):
ATF3, ATF4, BHLHE40, BTG1, BTG2, CCNL1, CD83, CEBPB, CLEC4E, CSRNP1, CXCL1, CXCL2, CXCL3, DDIT3, DUSP1, EGR1, FOS, GADD45A, GPBP1, IER2, IER3, IER5, IFRD1, IRF1, JUN,
JUNB, KLF10, KLF6, MAFF, MCL1, NFKBIA, NFKBID, NFKBIZ, NR4A1, OAS1, ODC1, PHLDA1, PIM1, PPP1R15A, PTGS2, SDC4, SOCS3, TIPARP, TNFAIP3, TRAF1, ZFP36
